Kinase: PBK (PDZ binding kinase)
Species: Homo sapiens
Database: KEA3, STRING.bind library
Content: physical partners from STRING

Interacting proteins (21):
CASK PTEN TP53 DLG5 PDPK1 JUN MAGI3 A1BG-AS1 PDZD2 MAPK8IP2 CCNB1 SGK3 CSNK2A2 PATJ TP53RK BIRC6 GRID2IP IGDCC3 CYLD LNX1 SRC
